# positive regulation of activation of membrane attack complex

Organism: Macaca mulatta
Source: Gene Ontology annotations
Aspect: biological process
Evidence codes: IEA electronic annotation

Any process that activates, maintains or increases the frequency, rate or extent of the activation of the membrane attack complex components of the complement cascade.

Genes annotated directly (1):
- C3 (complement C3): involved in, IEA

Identifier: GO:0001970
Synonyms: positive regulation of activation of MAC; positive regulation of MAC assembly; positive regulation of MAC formation; positive regulation of membrane attack complex assembly; positive regulation of membrane attack complex formation; up regulation of activation of membrane attack complex
Parent terms: is a regulation of activation of membrane attack complex; is a positive regulation of complement activation
Regulates: positively regulates activation of membrane attack complex
